TG(16:0/16:0/20:4(5Z,8Z,11Z,14Z))[iso3]
Homo sapiens, Harmonizome dataset HMDB Metabolites of Enzymes

Link: http://www.hmdb.ca/metabolites/HMDB05363
Set type: metabolite
Association: protein-metabolite associations by manual literature curation
Measurement: association by literature curation

Genes (30):
- APOC2 (apolipoprotein C2)
- CEL (carboxyl ester lipase)
- CES1 (carboxylesterase 1)
- CPT1A (carnitine palmitoyltransferase 1A)
- CPT1B (carnitine palmitoyltransferase 1B)
- CPT2 (carnitine palmitoyltransferase 2)
- DGAT1 (diacylglycerol O-acyltransferase 1)
- DGAT2 (diacylglycerol O-acyltransferase 2)
- GPAT3 (glycerol-3-phosphate acyltransferase 3)
- LIPA (lipase A, lysosomal acid type)
- LIPC (lipase C, hepatic type)
- LIPE (lipase E, hormone sensitive type)
- LIPF (lipase F, gastric type)
- LIPG (lipase G, endothelial type)
- LPL (lipoprotein lipase)
- MGLL (monoglyceride lipase)
- MOGAT1 (monoacylglycerol O-acyltransferase 1)
- MOGAT2 (monoacylglycerol O-acyltransferase 2)
- MOGAT3 (monoacylglycerol O-acyltransferase 3)
- MTTP (microsomal triglyceride transfer protein)
- P4HB (prolyl 4-hydroxylase subunit beta)
- PLB1 (phospholipase B1)
- PLIN4 (perilipin 4)
- PNLIP (pancreatic lipase)
- PNLIPRP1 (pancreatic lipase related protein 1)
- PNLIPRP2 (pancreatic lipase related protein 2 (gene/pseudogene))
- PNLIPRP3 (pancreatic lipase related protein 3)
- PNPLA2 (patatin like domain 2, triacylglycerol lipase)
- PNPLA3 (patatin like domain 3, 1-acylglycerol-3-phosphate O-acyltransferase)
- PNPLA4 (patatin like domain 4, phospholipase and triacylglycerol lipase)
